ITFG3
Homo sapiens, Harmonizome dataset Pathway Commons Protein-Protein Interactions

integrin alpha FG-GAP repeat containing 3.  (NCBI Entrez Gene Database, 83986)

Link: http://www.ncbi.nlm.nih.gov/gene/83986
Set type: interacting protein
Association: protein-protein associations from low-throughput or high-throughput protein-protein interaction data
Measurement: association by data aggregation

Genes (68):
ALDH3A2 ARL1 ARMC10 ATP12A ATP5MF CDK5RAP3 CLEC4M CPSF6 DNAJB12 EEF1A1 FAAH FAHD1 FBXO6 FECH FLOT2 FOLH1 H2AC13 HSPA1B HSPA8 HSPB1 IMPDH2 INPP5D IRAG1 IRAK2 KBTBD3
KRT10 LAMTOR1 LMNA LONP1 MME MRPL44 MRPS25 MTDH MTHFD1 MYH9 NDUFA10 NDUFA9 NDUFB4 NHERF1 NNT NOLC1 NUCKS1 OPA1 PCNA PDIA5 POTEH RAP2B RBM39 RPL30 RPS10
RPS23 RUVBL1 RUVBL2 SACK1F SDF4 SLC16A1 SRSF11 SSR4 TM9SF1 TMT1A TNPO1 TUBB8 UBAC2 UBC UTRN VDAC2 XRCC5 ZMPSTE24
